resistance to chemicals: decreased (eugenol)
Saccharomyces cerevisiae S288C, Saccharomyces Genome Database phenotype annotations

Parent terms: is a resistance to chemicals: decreased

Genes whose perturbation gives this phenotype (27):
- TOF1 (Tof1p): null, systematic mutation set, greater than 70% reduction in colony size PMID:24204588
- YDR442W: null, systematic mutation set, greater than 70% reduction in colony size PMID:24204588
- TRP1 (phosphoribosylanthranilate isomerase TRP1): null, systematic mutation set, greater than 70% reduction in colony size PMID:24204588
- SPF1 (ion-transporting P-type ATPase SPF1): null, systematic mutation set, greater than 70% reduction in colony size PMID:24204588
- BAP2 (branched-chain amino acid permease BAP2): null, systematic mutation set, greater than 70% reduction in colony size PMID:24204588
- SAY1 (steryl deacetylase): null, classical genetics PMID:18034159
- PRY3 (Pry3p): null, classical genetics PMID:23027975
- SLM4 (Slm4p): null, systematic mutation set, greater than 70% reduction in colony size PMID:24204588
- SSN3 (cyclin-dependent serine/threonine protein kinase SSN3): null, systematic mutation set, greater than 70% reduction in colony size PMID:24204588
- ERG2 (C-8 sterol isomerase ERG2): null, systematic mutation set, greater than 70% reduction in colony size PMID:24204588
- ARO2 (bifunctional chorismate synthase/riboflavin reductase): null, systematic mutation set, greater than 70% reduction in colony size PMID:24204588
- CCH1 (calcium channel protein CCH1): null, classical genetics PMID:23028482
- PRY1 (sterol-binding protein): null, classical genetics PMID:23027975
- AGP3 (amino acid permease AGP3): null, systematic mutation set, greater than 70% reduction in colony size PMID:24204588
- SSF2 (rRNA-binding ribosome biosynthesis protein): null, systematic mutation set, greater than 70% reduction in colony size PMID:24204588
- VPS69 (Dubious open reading frame; unlikely to encode a functional protein, based on available experimental and comparative sequence data; not conserved in closely related Saccharomyces species; 85% of ORF overlaps the verified gene SRP54; deletion causes a vacuolar protein sorting defect): null, systematic mutation set, greater than 70% reduction in colony size PMID:24204588
- YMR326C: null, systematic mutation set, greater than 70% reduction in colony size PMID:24204588
- SNF6 (Snf6p): null, systematic mutation set, greater than 70% reduction in colony size PMID:24204588
- PRY2 (sterol-binding protein): null, classical genetics PMID:23027975
- ILV1 (threonine ammonia-lyase ILV1): null, systematic mutation set, greater than 70% reduction in colony size PMID:24204588
- ATF2 (alcohol O-acetyltransferase): null, classical genetics PMID:18034159
- ARO1 (pentafunctional protein ARO1p): null, systematic mutation set, greater than 70% reduction in colony size PMID:24204588
- ISW1 (chromatin-remodeling ATPase ISW1): null, systematic mutation set, greater than 70% reduction in colony size PMID:24204588
- WSC4 (Wsc4p): null, systematic mutation set, greater than 70% reduction in colony size PMID:24204588
- XRN1 (chromatin-binding exonuclease XRN1): null, systematic mutation set, greater than 70% reduction in colony size PMID:24204588
- ARO7 (chorismate mutase ARO7): null, systematic mutation set, greater than 70% reduction in colony size PMID:24204588
- BUB3 (Bub3p): null, systematic mutation set, greater than 70% reduction in colony size PMID:24204588
